M13.8
Homo sapiens, BloodGen3 blood transcription modules

Module aggregate: A3
Method: co-expression across 16 blood transcriptome conditions

Genes (55):
- SEPTIN1
- SEPTIN6
- ALG13 (ALG13 UDP-N-acetylglucosaminyltransferase subunit)
- AMY2A (amylase alpha 2A)
- ANKRA2 (ankyrin repeat family A member 2)
- ARGLU1 (arginine and glutamate rich 1)
- CAPRIN2 (caprin family member 2)
- CCDC14 (coiled-coil domain containing 14)
- CENATAC (centrosomal AT-AC splicing factor)
- CRYZL1 (crystallin zeta like 1)
- D2HGDH (D-2-hydroxyglutarate dehydrogenase)
- DIDO1 (death inducer-obliterator 1)
- ENOSF1 (enolase superfamily member 1)
- FYN (FYN proto-oncogene, Src family tyrosine kinase)
- GALK2 (galactokinase 2)
- GOLGA8B (golgin A8 family member B)
- GSDMB (gasdermin B)
- GUSBP2 (GUSB pseudogene 2)
- HNRNPDL (heterogeneous nuclear ribonucleoprotein D like)
- IL11RA (interleukin 11 receptor subunit alpha)
- LOC132241
- LOC153561
- LOC338799
- LOC728565
- LOC728888
- LOC729559
- LUC7L3 (LUC7 like 3 pre-mRNA splicing factor)
- HS.143408
- HS.409512
- MZF1 (myeloid zinc finger 1)
- NKTR (natural killer cell triggering receptor)
- NSUN5 (NOP2/Sun RNA methyltransferase 5)
- NSUN5P2 (NSUN5 pseudogene 2)
- OGT (O-linked N-acetylglucosamine (GlcNAc) transferase)
- PDE7A (phosphodiesterase 7A)
- PLA2G4B (phospholipase A2 group IVB)
- PLCH2 (phospholipase C eta 2)
- PNISR (PNN interacting serine and arginine rich protein)
- PRP4K (pre-mRNA processing factor kinase PRP4K)
- RBM6 (RNA binding motif protein 6)
- SMA4
- SNORA25 (small nucleolar RNA, H/ACA box 25)
- SNORA70 (small nucleolar RNA, H/ACA box 70)
- SRSF5 (serine and arginine rich splicing factor 5)
- STAG3L2 (STAG3 cohesin complex component like 2 (pseudogene))
- SUGP2 (SURP and G-patch domain containing 2)
- TAF1C (TATA-box binding protein associated factor, RNA polymerase I subunit C)
- TAGLN (transgelin)
- TARDBP (TAR DNA binding protein)
- TPM2 (tropomyosin 2)
- TTC13 (tetratricopeptide repeat domain 13)
- TTC14 (tetratricopeptide repeat domain 14)
- VAMP1 (vesicle associated membrane protein 1)
- WDR33 (WD repeat domain 33)
- ZNF83 (zinc finger protein 83)
